Organism: Danio rerio
Source: Gene Ontology annotations
Aspect: biological process
Evidence codes: IGI genetic interaction; IMP mutant phenotype

Genes annotated directly (4):
- invs (inversin): acts upstream of or within, IGI with ZFIN:ZDB-MRPHLNO-080929-3, ZFIN:ZDB-MRPHLNO-120809-2 PMID:22687244
- nek8 (NIMA-related kinase 8): acts upstream of or within, IGI with ZFIN:ZDB-MRPHLNO-080929-3, ZFIN:ZDB-MRPHLNO-120809-2 PMID:22687244
- bbs5 (Bardet-Biedl syndrome 5): acts upstream of or within, IMP PMID:24559376
- fxn (frataxin): acts upstream of or within, IMP PMID:39723241

GO term: pronephros formation
The developmental process pertaining to the initial formation of the pronephros. In mammals, the pronephros is the first of the three embryonic kidneys to be established and exists only transiently. In lower vertebrates such as fish and amphibia, the pronephros is the fully functional embryonic kidney and is indispensable for larval life.
Identifier: GO:0072116
Synonyms: pronephric kidney formation
Parent terms: is a animal organ formation; is a kidney rudiment formation; part of pronephros morphogenesis
